abnormal nk cell morphology
Mus musculus (genes given as human orthologs), Harmonizome dataset MPO Gene-Phenotype Associations

Link: http://www.informatics.jax.org/searches/Phat.cgi?id=MP:0005068
Set type: phenotype
Association: gene-phenotype associations from phenotyping studies of knockout mice
Measurement: association by various assays depending on phenotype

Genes (111):
SPNS2, KLRK1, IL18, P2RX5, IL15RA, ACP2, EOMES, S1PR5, SEPTIN8, LIMK2, S1PR1, STAT5B, IL11RA, GFI1, ZBTB1, RHBDD3, ATF2, BACH2, PMAIP1, GIMAP1-GIMAP5, TUSC2, RHOH, ETS1, TCF3, FOXO3,
COMT, ITGB2, RORC, IFNGR1, DKK3, LEP, IFNG, LIF, CD247, TMEM127, KMT2E, TBX21, AIM2, GSE1, PRPSAP2, ITGB7, IFNAR2, IL15, ID2, PYCARD, JAK3, APC, IDE, FARSA, ENTPD1,
NFIL3, ASNS, LCP2, SETMAR, MIER1, IL2RG, HBP1, CXCR4, SETDB1, TOX, TYROBP, E2F4, FAS, TRDMT1, STAT5A, PTPRC, NIPAL3, NCR1, CLK1, SMS, TNFRSF10A, PRKDC, DDX27, ELF4, INPP5D,
CX3CR1, FLT3, LTA, TXNIP, CHRNA9, IFNAR1, FLT3LG, TNFSF15, KDM4C, RAG1, EBI3, PIK3CG, CALCRL, CARD11, OTUB2, ZNF205, ARID4A, XPA, IL6, BCL2L11, IKZF1, NPC2, FBN1, NFKB1, HCST,
NLK, ZEB1, CCR5, WAS, IRF1, RNASE10, MMP12, XPNPEP1, IFNE, ADM, TNFSF12
